# Schizophreniform Disorders

Organism: Homo sapiens
Source: DisGeNET, all sources
Class: Mental or Behavioral Dysfunction

Score 0.3 or more (14):
AVP, BDNF, DRD5, GRIN1, NR3C1, HTR1B, HTR2A, NTRK1, PVALB, SNAP25, SELENBP1, RBM12, CPLX2, CPLX1

Score below 0.1, mostly text-mined (6):
APOE, COMT, DRD2, DRD3, MTR, SCZD12

UMLS: C0036358
